BIOCARTA_ALTERNATIVE_PATHWAY
Homo sapiens, MSigDB C2, Enrichment Map gene sets

Genes (8):
C3, C6, C7, C8A, C9, CFB, CFD, CFP
